copper ion import
Candida albicans SC5314, Gene Ontology annotations

The directed movement of copper ions into a cell or organelle.

Identifier: GO:0015677
Synonyms: copper ion uptake
Parent terms: is a copper ion transport
Aspect: biological process
Evidence codes: IBA biological aspect of ancestor; IGI genetic interaction; IMP mutant phenotype

Genes annotated directly (2):
- CFL1 (Cfl1p): acts upstream of or within, IGI with SGD:S000004204 PMID:10784045 | involved in, IBA
- CTR1 (high-affinity Cu transporter): acts upstream of or within, IMP PMID:15256562

Genes annotated directly: involved in, IBA (14):
- CFL5 (ferric-chelate reductase)
- CAALFM_CR07300WA (uncharacterized protein)
- CAALFM_CR06870CA (uncharacterized protein)
- CFL11 (Cfl11p)
- CFL2 (Cfl2p)
- CTR2 (low-affinity Cu transporter)
- FRE10 (Fre10p)
- CAALFM_C111020WA (uncharacterized protein)
- CAALFM_C700430WA (putative ferric-chelate reductase)
- FRE9 (Fre9p)
- CFL4 (ferric/cupric-chelate reductase)
- FRE3 (Fre3p)
- FRP1 (Frp1p)
- FRE7 (Fre7p)
